Organism: Mus musculus
Source: miEAA, NPInter mature

microRNAs (5):
mmu-miR-1199-5p mmu-miR-16-1-3p mmu-miR-218-2-3p mmu-miR-338-3p mmu-miR-582-3p

microRNA set: Inpp5e
